Transcription factor: ZNF12 (zinc finger protein 12)
Species: Homo sapiens
Database: ChEA3 tissue library, urinary
Content: genes co-expressed with the factor in samples of this tissue

Co-expressed genes (300):
ZBTB1, CMTR2, ZNF254, RBAK, SMAD4, CASD1, ZMYM2, ARPP19, ZNF680, TCF12, MLH3, ZFP62, SCAF11, MARCHF7, ZNF84, ZNF770, AQR, ZNF260, SOCS6, SP3, TP53BP1, RAB11FIP2, SAMTOR, ATF7IP, ABHD13,
IBTK, ZNF160, MFAP3, ZNF41, ZFYVE16, BNIP2, FNDC3A, ZNF33A, SESN3, PTAR1, VCAN, ZC3H11A, SPRED1, VEZT, PIK3C2A, EML4, TNKS, FBXL4, ZNF181, BBS10, SETX, POLI, TIA1, ZNF627, ARID2,
GNA13, ZNF292, SNX13, PGGT1B, TMEM167A, MIOS, AKAP11, EXOC4, ERCC6L2, FHIP2A, N4BP2, QSER1, GTF2I, ZNF443, ZBTB34, DICER1, OSBPL8, TTC17, KDM5B, TBL1XR1, PCM1, CHM, STAU2, MKLN1, ZNF107,
MAP3K1, ZNF484, ZNF518B, ZNF510, VPS37A, RBM12B, ZNF248, ZNF134, NBN, ZNF304, ATMIN, NOTCH2, TRIP11, ZNF75D, WASHC4, ZNF776, BIRC2, MIER3, SCYL2, RB1CC1, ZNF354C, BTBD3, ZBTB41, ZNF525, ZBTB44,
ZDHHC17, PIGN, ZNF623, ALG10B, CTDSPL2, ZNF649, POLR2M, ERAP1, RYK, PANK3, PTBP3, CEP192, MAP4K5, ZNF845, RFX3, ZNF28, RESF1, ZNF138, MED23, PIK3C3, TRIQK, SMAD5, COG3, WRN, FEM1B,
MIB1, UBXN2B, TNKS2, ZNF92, PIKFYVE, ZBED5, ATE1, PRRC1, PTPN13, ZNF441, SLC39A9, PPP6R3, SF3B1, CHD9, ZNF417, MBTD1, ZNF655, VPS41, ZNF253, WDFY1, VPS8, SMCHD1, PPP1R9A, PCMTD2, RAP2A,
PCNX1, ZNF140, JMJD1C, SPG11, ZBTB10, SLF2, RIC1, ZNF805, ZNF112, YAP1, TMEM106B, SPCS3, MGA, SMARCAD1, PLEKHA8, ZNF43, ICE2, C9orf72, RNMT, TMED7, ZNF816, ZIK1, DYNC1LI2, APPBP2, ARL5B,
RBM12, ZNF616, TMED10, PHF3, ZNF507, ARHGAP5, KLHL9, ACAP2, FBXO38, ZNF25, TMEM168, RP11-255H23.2, ZNF197, BRWD3, KRIT1, DMXL2, ZNF252P, ZNF91, SOCS5, ZNF708, VPS13C, SEL1L, ZNF772, DMTF1, NCOA2,
ZBTB26, ZNF594, SEMA3D, TMEM184C, OXR1, ZNF300, ALMS1, KLHL28, FASTKD2, ZNF721, TOGARAM1, PJA2, YES1, ZNF415, ZNF468, UHRF2, ZNF808, USPL1, PPP4R2, RLF, ANO6, DNM1L, ZNF322, SCAF8, UBE2W,
TRAPPC11, PDS5B, SMC5, RP11-488L18.4, ZNF644, DCP2, CILK1, FAT1, ZFP28, SCARB2, REST, ZNF614, KLHDC10, ZNF81, NHLRC2, MON2, ZNF214, CCNT2, PDS5A, SPTLC2, MED13L, LNPEP, PIAS1, FRAS1, SEC24A,
SPIN1, CREB1, SOS2, PCDH18, RP11-632K20.7, MANEA, CEP120, HELZ, ETNK1, CFAP97, ZNF558, SLC39A10, PARD3, LEMD3, PALB2, SP1, ZNF460, ZDHHC20, SUPT20H, ATAD1, CSNK1A1, SLC38A1, KBTBD2, CARMIL1, MAP4K3,
TJP1, ZNF699, TP53INP1, NAB1, DPY19L3, WDR36, NBAS, TMEM123, ERI2, VCPIP1, ZNF518A, BPTF, CHD6, ZNF800, ZNF704, NF1, ADNP, ZNF132, SNAPC3, RP11-705C15.2, ZNF180, APPL2, AHR, USP34, ATXN7L3B
